trunk mesenchyme
Danio rerio, FishEnrichr library Phenotype GeneRIF

Set type: genes linked to the term through PubMed papers that mention both

Genes (11):
192346, tbx16, mnx2b, dre-mir-20a, cdx4, osr1, svep1, vtg1, vsx1, irx1b, brd2a
